beta-alanine biosynthetic process
Homo sapiens, Gene Ontology annotations

The chemical reactions and pathways resulting in the formation of beta-alanine (3-aminopropanoic acid), an achiral amino acid and an isomer of alanine. It occurs free (e.g. in brain) and in combination (e.g. in pantothenate) but it is not a constituent of proteins.

Identifier: GO:0019483
Synonyms: beta-alanine anabolism; beta-alanine biosynthesis; beta-alanine formation; beta-alanine synthesis
Parent terms: is a amino acid biosynthetic process; is a non-proteinogenic amino acid biosynthetic process
Aspect: biological process
Evidence codes: IBA biological aspect of ancestor; IDA direct assay; IEA electronic annotation

Genes annotated directly (2):
- DPYD (dihydropyrimidine dehydrogenase): involved in, IEA
- UPB1 (beta-ureidopropionase 1): involved in, IDA PMID:22525402; IDA PMID:29976570; IBA; IEA
